Gene set: r4 part of medial paralemniscal nucleus
Species: Mus musculus (genes given as human orthologs)
Database: Harmonizome dataset Allen Brain Atlas Adult Mouse Brain Tissue Gene Expression Profiles
Set type: tissue
Association: gene-tissue associations by differential expression of gene across tissues
Measurement: gene expression by in situ hybridization

High expression (825):
HSF2BP, ZNF790, NUBP1, TTLL9, PRAM1, TTN, GPR143, SACK1B, WDR41, DHRS3, RPA2, YTHDF2, ATPSCKMT, RANGAP1, SPMIP9, SAMD3, GFI1, KIAA1614, EXOC2, SAMD11, STC1, SYT15, GSDME, MNAT1, TSC2,
CBLIF, COQ7, SGCA, ERP27, PGR, OR52B4, ADAMDEC1, GPAA1, TMIGD1, TATDN1, PRR14L, RBM46, ARRDC3, LRBA, ADGRG7, STK31, ASB12, CDCP2, LETMD1, GMNN, EMILIN3, ZNF296, KAT2B, MON1B, HOXD9,
GET3, BTF3L4, TMEM229A, PPP4R1, PDCD11, FLT4, ITPRIPL1, UNKL, CIDEA, PEX16, ZBTB25, MAP3K11, CA1, SDR39U1, ANO4, ERICH1, MUC6, GSTM3, COL14A1, MOGS, POU2AF2, SLC7A2, KLHL24, TOPBP1, NEUROG1,
RAB8A, FKBP11, C19orf81, KCTD15, UBA1, ZDHHC19, ZFAND2A, GJA3, YWHAQ, NFATC2, YTHDF3, LYSMD1, GSDMD, LSM4, COX16, ALKBH4, RARS1, BPIFB6, MAP1A, GALK1, NDUFAB1, MVB12B, HS3ST1, VSIG10L, MPLKIP,
RAB3IL1, LRFN3, LDHC, TNFSF14, SNX8, ADAMTSL5, STEAP4, CD48, NUDT7, GDAP2, OR51I1, DCAF15, DLGAP5, TAF6L, THUMPD1, G0S2, PARP3, PIGQ, TRIM47, TOB2, FAABTP, LENG1, PRMT3, SCYL3, RCAN2,
ZNF169, ADAM9, ABCD1, KCNH6, FARSA, NAV1, FKBP2, AEN, FOXD2, FES, SURF2, TBC1D21, SLC9A1, BANK1, TMEM80, YBX2, TRIM39, KATNIP, SLX4IP, NDUFS3, DSG3, ATP5PF, CLPB, PCYOX1L, SEBOX,
ZZEF1, RANBP17, SFTPD, POPDC3, MAP3K13, EIF5B, CCDC116, C1QL4, SIAH3, PIAS4, NDUFB4, S100A14, ICAM4, TPD52L3, NCBP3, EID2, MTO1, DBX1, EIF1AX, UPK3BL1, SIGMAR1, ZZZ3, CNTN6, ARRDC5, TICRR,
TUT4, MRPL51, ANKRD28, ABCC12, ACSM5, PAPLN, VWA8, EDN3, COQ10B, GTF3C5, UBR7, PPP1R14A, STAT2, DNAAF11, KLHL15, CDV3, RRAGA, DHDH, REN, MRPL12, DTYMK, HOXB13, SLC7A10, AMER1, NR1D2,
WWC2, ZNF335, SALL4, AKAP10, TTC36, ZSCAN21, ZNF750, CRPPA, TBC1D31, ASPRV1, BPI, EIF4E2, TAS2R60, P2RY10, ZMAT5, ATP10B, CCDC81, FPGS, RRP12, GLIS1, DNAH8, REEP5, NSUN2, STYXL1, BHLHA9,
CRYGD, EEA1, COX10, SLC38A2, SHC4, GABRP, MTRR, BICDL1, CFAP221, FN3K, LMO2, KDM2B, MMP13, MRPS35, HSD17B2, SLC7A6, EDA2R, MRAP2, HACD4, RASSF6, TGM1, SLC34A1, ITGB4, MANSC4, ZNF800,
PRPF8, GALR2, CMC1, DIS3, FOXR2, STX6, DNAJC15, MPV17L2, PIGV, PHLDA2, ITPRIP, KCNQ4, CXCL16, MAPK8IP2, PWWP2B, SH2B2, GAS1, FGD6, RGL2, SLC11A2, PPIH, NR6A1, SMU1, SPACA3, OPA3,
ALS2CL, RPAP1, MRPL39, TALDO1, LGI2, AGAP1, FLT1, FAM89B, MEPE, SLC4A9, PNPLA2, SLC45A3, BORA, TRNT1, ADAMTSL3, ITGA3, GLRA4, BLMH, LOC730159, ZNF518A, AP3S2, CSRNP1, GNGT2, ACER2, FNDC10,
WDR5B, SIK3, TERT, DDIAS, AQP9, XIRP2, CCDC93, SCAMP3, SCP2, GZMH, P2RY2, CLTA, ZDHHC9, SP7, CETN2, SIRT5, ADAT1, MACROD1, IMMP2L, THEM5, LPP, SLC10A3, TRIM54, DPM2, RETREG1,
GJB4, BCL6B, CPNE1, HOXB9, VAC14, P2RX3, SMG9, DHX34, AFM, LRIF1, HIGD1C, MRPL45, TNN, INA, GPR180, GFRA4, RPTN, MSH2, TIMM10B, RETSAT, PAQR8, MATN3, KLF11, MSLN, ALLC,
SNU13, GPR75, MMRN2, ZFP1, MARCHF1, DIO1, COLEC10, PFN2, GCNT1, MAPK6, RABGEF1, FAM228A, COPE, NDUFB9, TXNDC9, SEMA7A, CD302, UPF3B, IKBKB, KASH5, NOL6, SPATA16, CD209, CCL3L3, LOXL3,
ZDHHC3, OR52D1, LBH, LIMS1, SUSD3, AP4B1, ATAD2B, MRPS33, UBQLNL, SLC33A1, YWHAZ, ZNHIT1, RABEPK, PRMT2IP, KDF1, NSUN5, UFSP2, NDUFS6, NMUR1, SOCS5, CNN1, ANGEL2, MPST, CASP14, SDHD,
SPTY2D1, TMEM120A, LMO1, USP25, NHP2, ARMH3, SLC16A1, EDF1, UBD, TPGS1, SPDYA, PDGFB, MFAP5, NXPE2, UBLCP1, SORCS3, IL17RB, GTF2F2, ZNF48, RHOQ, ARMCX2, SNX20, SART3, NXNL2, PGLYRP2,
IGSF6, HMOX1, ZCRB1, ACOXL, ARL14EPL, PLIN4, TMEM147, NOD1, EID3, SLC35D2, TMEM50B, RINL, RAX, SERPIND1, DUS1L, CDC5L, MRPS21, SLC7A5, FBP1, WDR76, DVL1, CD200R1, TSLIG3C, WDR11, HGSNAT,
CRYGN, MKRN1, VIPR2, ZC3H11D, NT5C1B, SLC25A45, HSD17B13, FBXO2, ANKFN1, HMG20B, TIGD3, CEP290, GNMT, AGMAT, TAGLN3, TUBB2A, OR7C1, ADGRG2, ARID5B, SLC38A12, IARS2, RUBCN, MALT1, RNASEH2A, RAB4B,
CDC42EP1, SLC25A42, ABCC2, SOWAHD, ATP5F1C, STK11IP, ARHGAP21, COX17, LY6G6D, HES6, PLS1, WEE2, SERPINI2, SCRT1, FSIP2, CCDC102A, SEZ6L2, SHROOM1, ADGRG3, GCGR, ATP6V1B1, EMILIN2, USP44, DNAJC24, CARNS1,
RAF1, EIF4G2, SMIM12, TMEM87A, OAS1, UAP1, TMEM273, SHISAL2B, FZD1, KCNJ1, MSX2, MRPL18, BCL2L13, OR52H1, CASR, CPLX1, FAT1, GATM, GRAP, UFD1, RGS6, CD22, LGSN, GRM8, TFB1M,
CREB3L1, ODF4, FMO3, KRT13, RPL37, SLC25A3, FTSJ1, AKAP3, CDX2, PASK, PLXNA3, RAN, ISG15, RHOG, HMGXB3, WDR75, TMEM143, PPA1, OR2T8, EHD1, NDUFV2, PROKR2, CKB, NFYC, BAX,
SLC6A9, TBX6, GPR65, OLFML2B, ATXN10, KIF5A, PLEKHB2, ALDOC, NOP9, PTGR1, SLC2A5, SPSB2, NDUFB10, NARS1, WIPI1, TSFM, CHD9, HSD3B2, DPAGT1, PNKP, LARP7, PFKFB2, PRELID3B, WDR46, PAIP2B,
PFN3, QPRT, HHATL, DNAI7, TMEM231, FLVCR2, TRAF1, LYPLA1, ATG7, AGPS, STC2, S100A1, MTRES1, ZMPSTE24, BUD23, COPS5, RNF126, NIF3L1, C2orf76, TMEM125, PAPSS1, ZBTB1, ATF1, MSL2, MFSD6L,
C1QTNF5, TMEM256, CYB5R2, RELB, MTOR, ZNF592, PIGB, HFE, RGS5, EMC6, GOT1, LRP3, SIPA1L2, B3GNT7, SPMAP2, NR2C2AP, C9orf85, POLD1, BUD13, RNASE4, SLC35A3, LIG4, TCP11L1, SNAPC4, MTF1,
NFASC, GTF2B, BCAT1, MRS2, AOC2, NEFH, DBP, INIP, IL33R, SPP1, SERPINB1, HOXC8, OVCH2, CPSF2, BRIX1, ADORA3, MRPS22, PLG, NSD3, MGAM, FEZ1, MS4A5, RFK, HEXD, RAP1GAP2,
BBLN, ACSL5, NSUN3, TMEM140, REG3A, GADL1, POLR1H, MIP, MIEN1, ENOX2, TULP4, C8orf33, RAB7B, DDX28, POLE3, FLNC, CASS4, ZWILCH, YTHDF1, CPT1B, IGSF3, MCC, RASL10A, MIA2, CPLX4,
PHF1, SLC9A8, GSTA3, ATP6V1G1, CYCS, NTMT1, ZMAT2, GRP, YEATS2, OCEL1, MME, EXOSC2, EIF6, CAPRIN1, APOBEC2, ATP2A3, CBR1, TNFRSF12A, PPM1J, BCL7B, NFKBIE, LAMP5, CAMSAP3, SYTL1, QDPR,
KCNK13, ERCC4, TXNDC17, ZFP30, DYNC1I1, PICALM, ERICH6B, CA14, S100A16, RALB, TMEM219, CABLES2, LRRC27, CELA1, ANKRD61, KIN, MZT2A, CGNL1, MAT1A, TMEM186, TRAPPC1, QTRT2, ZCCHC2, ZNF638, PLCE1,
CDK2AP1, TMEM38B, STAP1, GJB1, TARS1, CDHR3, CYP24A1, CDAN1, TMUB1, CLIP4, CCR3, CCDC8, RPS6KA6, CCDC186, CCDC13, BSG, PPM1K, HUNK, ZYX, ADCK1, GPCPD1, FGF9, MAN2A1, GNE, SCNN1G,
RPRD2, COL6A6, CUL4A, EHMT2, ARHGAP24, MTHFS, BHLHA15, ARHGEF18, EFEMP2, LMOD2, CDK15, S100A4, C1R, NGDN, LAMTOR4, HMBOX1, CTXN2, CSNK1G2, NUAK2, RBM6, TRAF2, HYCC1, HSPB2, ZBTB42, ACBD3,
VARS1, TRAK1, SOX15, MCM5, MSANTD3, MOSPD1, CYB5D1, ACTC1, TSEN2, ARHGAP22, LRSAM1, TBC1D2, LPIN3, IL1B, SLC19A3, C1orf174, TTI2, TRIP4, IL2RA, HDAC1, DENND4B, TAS2R4, OPN1LW, SLX4, TAF13,
LY6G5C, ZNF18, TEDC1, PTCD2, GOLT1B, CCDC22, NOC3L, NUAK1, KCNH2, AJUBA, APLP1, NEUROD4, SSR2, QTGAL, OSBPL6, TXNL4A, TMPRSS3, ATP5MF, RNF113A, GFUS, SYNRG, ABO, TCL1A, CUEDC2, STIM1

Low expression (747):
PCDHGA3, SH2D7, CSTF3, FXYD3, PGK2, ALG3, OSR2, DCLRE1A, CD53, SPHK2, DDX6, EPHA2, OR1Q1, GNB4, LAMC2, CNOT8, FSHR, PEAR1, ERBIN, CIMIP4, ZNF865, NPFF, SEMA4C, MPP7, CHCHD4,
SNX33, ADAMTS20, MMD, NOC4L, P2RY1, LZIC, SH2D6, TMPRSS11E, MAP3K19, SNAI3, LOC102288414, THEMIS, ADAMTSL1, CIP2A, PRDM14, RNF169, C1QTNF9B, OR2T6, CYB5B, STAG3, NHLRC2, KAT2A, PKP4, NPAS2, NT5M,
RS1, KCTD14, SMAGP, MRO, TSLIG2, AP1S3, NMU, TMEM217, FLVCR1, LIAT1, NDP, GPR20, SCNN1A, KHSRP, AWAT1, RNF41, CEP95, PLEKHA4, NCCRP1, KCTD20, SLCO6A1, GOLGA2, PDX1, FAM110D, SGIP1,
EGLN1, L3MBTL3, SLCO2B1, ARMC2, ARHGEF25, GPR35, RIPOR2, TVP23B, KDM2A, ARGLU1, AJAP1, CSNK2A2, PTPRA, SELENON, SLC39A1, ATF5, RPRM, ABCC4, SPG21, CLMN, NDST1, PRPF38B, SUCO, HNRNPF, BRD2,
RNH1, CXCR1, UCHL5, SAR1A, SMURF2, SERP2, ATP13A1, INS, RAB3D, ECM2, TCEANC, RNFT1, ADAM18, JADE2, TERB1, GIPR, FAM174A, SHOX2, KDM6A, HARBI1, PLPPR1, CPNE2, PSME1, NEB, LYPD5,
KL, DYDC2, SLCO2A1, ACTL9, AK7, KRT18, ZBTB37, GALNT15, DNAH1, SNX31, ISX, C12orf57, SAFB, PREX2, NRARP, APH1B, SS18, KMT5B, FILIP1L, SNRPD1, SUMO2, ZNF496, DDOST, DENND4C, RCVRN,
RGS12, KCTD12, TLNRD1, OR6A2, IL17RE, OSGEP, UNC5D, RASAL3, TMEM82, JPT2, LYG2, SLC22A16, ITGBL1, GPA33, RIPK2, ESR2, PBX2, SEC24D, ZKSCAN1, ADGRD1, NHEJ1, CLK4, STUM, CCDC90B, FOXC1,
CYLD, OR4D6, RBM7, FCGR1A, UHRF2, ZNF551, GARNL3, FSTL4, TMEM263, FBXL19, HPS1, SMARCC2, RAB12, IRF5, NWD2, CBR4, CYRIA, PIWIL4, CRMP1, KPTN, RYBP, SFXN3, MPPED2, H2BC18, TTPA,
PAQR6, ADAP2, KLF6, BAZ1A, RALGAPB, HYKK, SETD3, SASH3, UGT2A3, FMN1, NPNT, NRROS, CDCA8, STMND1, C8orf76, ZNF445, VPS8, ADAM32, RNF215, NEUROG2, AS3MT, TRIM14, SPMAP1, HPCAL4, HFM1,
PGC, SPAM1, CYYR1, ANXA1, IL18, DRD1, ARMC10, MRPL40, PTPDC1, MMS19, WNT16, LMTK3, CTRB2, TRIO, SYT16, PALM3, FAM167A, AMELY, NT5C2, NKPD1, SLC9A2, DUS4L, DNTTIP1, SELPLG, BARX2,
CTSG, SNX10, ID2, TBC1D1, C8G, SLC46A2, PAQR3, SMPD3, SP2, LCMT2, PSMG3, PPP1R3D, RAB33A, TRIM11, TRIM40, RAI14, ANKS1B, ANKRD34A, ARHGAP32, CASP7, EYA2, HSPA2, DNAJB13, PPY, POU5F2,
SEMA3G, CFAP157, PHF3, INTS15, SSB, SSPOP, CYTL1, TSNAX, FRMD6, LPCAT3, TSLIG1, TCFL5, NADK, TLE4, KCNF1, DEUP1, FITM1, SERPINA7, HYOU1, PIGM, FGF13, PRKX, FKBP5, NLRP2, CCDC138,
PPP1R12A, PSMD8, HIF3A, MORF4L2, BRCC3, CAMK1, COG3, IFT88, SARDH, UTP25, BARHL2, PUM2, C6orf15, TICAM1, ZNF585A, FAP, MPDZ, PDE7B, DZIP3, NLGN3, GCM2, PSME3IP1, MAN1C1, GOLPH3L, SNRNP200,
FAM53C, PDCD4, ADORA2B, QSOX2, DAGLA, SP3, ALOX12, GNRHR, FLRT3, DAO, TAF6, MPP2, SUPT5H, HENMT1, HECTD4, ALDH6A1, DAXX, SRSF6, DHTKD1, SREK1, SLC1A3, SEPTIN5, SLC5A6, B4GALT4, GATA5,
LRRC8B, PRSS57, OTOR, NSL1, CYP4F2, KRTAP13-2, CCDC117, OTUD4, LPAR5, MTHFD2L, EMC2, SRSF7, HELZ, CHST11, H2BC17, TFAM, SLC9A4, NEO1, SYNE1, WASHC4, FRAT2, TOLLIP, RC3H1, DLG5, DNM1,
NT5DC3, PGBD1, JADE3, NOP58, SRARP, COG4, FAM181B, MTRF1L, MYO9B, SCRG1, GLOD4, EDN1, SLC66A1, CPNE7, CDH12, RPRD1A, CFAP53, GAS2L3, HACL2, EIF5A, AP3D1, PEX11A, USP29, FLNA, CFAP96,
PYGO1, SPAG8, MARVELD1, TPH1, ZNF622, GKN2, THOC1, NAP1L3, KRT79, KMT2C, STRA13, GARIN1B, R3HDM4, SEC16A, YME1L1, SNAI2, RAPGEFL1, YTHDC1, SPMAP2L, FJX1, ZFP2, LOC152586, INCENP, VPS13B, GAL3ST3,
RILPL2, AQP3, PPP1R11, FAAH, SNX30, COLGALT1, MLST8, KLF13, DIDO1, C16orf96, SNX15, BSX, GRK3, NET1, NCBP2, LIN7A, TMEM91, ZNF668, ETF1, EPHA3, SLC25A44, GIGYF1, C17orf75, RDH11, TRIML1,
ADNP, GAS2L1, EFNA2, MOV10, PLEKHA5, SEC14L3, IER3IP1, HS1BP3, GRIP1, SEC63, ARK2C, LAG3, BOC, DCTN4, C11orf91, TRAM1L1, DBX2, DHX40, MNMIP1, NIPAL2, OR6B1, SCML4, MERTK, SHC2, PIBF1,
NTN4, A4GALT, GTPBP1, CFP, STOM, GNPTAB, ZAP70, CTLA4, TP53I11, TES, COL8A1, SSR4, ERO1A, SLC68A1, ACVR2B, DXO, RETREG3, MET, PNMA2, CD3D, SESN2, SLC5A9, SOCS2, ZDHHC16, ANAPC16,
DERL3, PPP3CC, SHISA7, LEO1, ZNF91, SLC71A2, FEM1B, ARPC5, LAMB1, WSB2, PTCRA, ACP3, PRSS58, NKTR, PRRG3, OR5J2, AP3M2, ITCH, MAPK7, ACVR1B, ULK4, DNAL4, NCOA3, GPRIN1, NYAP2,
FKTN, CDC6, OSBPL8, LYPD4, TNFRSF18, OR1B1, PRKG2, GNAI2, MYO7A, MYEF2, URM1, EMC10, TMEM221, RFT1, ASIC3, ABRAXAS1, ECHDC2, GDF6, SDC3, CENPP, VPS33A, TMEM177, AUTS2, RFX6, SYCP2,
PNN, PCMTD2, SH3GL1, KCNN3, PPP1R3B, GRTP1, LIN9, RAB21, IPO5, REG3G, COMMD1, COA5, OPHN1, APBB1IP, UNC5C, PTPN5, LPAR4, RBBP4, WRAP53, CNTNAP3, PEX26, LPAR6, STKLD1, SLC39A8, NTAN1,
BRF1, CBFB, CNPY4, TNFRSF13B, SRI, PPT2, STAT4, MYADML2, EGR4, CLCN1, KIAA0319, HPSE, IGF2R, MMP12, DTL, TEX28, PCSK2, KREMEN1, NAA20, SMARCA1, LYRM9, HSPBP1, HGS, MYO3A, SIX5,
ADAMTS12, TJP1, CCDC159, ELL2, GABRB1, PHACTR2, OTUB2, FAM229B, MRGPRX4, FXYD7, NTN3, GRIA1, METTL8, CTDSP2, CCDC59, COMMD3-BMI1, SNRNP40, NLN, TTPAL, RAB28, CUL1, SH3RF1, LSM6, WIZ, CLP1,
CGGBP1, MRTFB, ACKR2, REV3L, MSX1, TMEM168, KXD1, ALDH4A1, REG1B, STOX2, C2orf68, ZNF25, CD84, KCTD21, SH3RF3, CPS1, CPSF1, FAM89A, ZNF786, FCGBP, GTF3C4, TUB, DDX25, VASN, GBE1,
MAP4K1, PHF2, TDO2, LMBRD2, RB1, OTOF, RSPH6A, OIT3, PPIL6, GCFC2, TBC1D7, CABLES1, TMEM131, NCALD, SETX, MEIOC, LTBP1, ZNF579, UBA2, MAP2K1, SMARCAD1, ZIC5, CDK5RAP3, HDAC8, LOC646862,
AGAP2, ARMC12, HPS4, RECQL4, TTYH3, FOXF2, SGMS2, EFCAB6, SIPA1L1, OPN3, SH3BP2, SMAD3, BBX, MYD88, TRIM65, BLOC1S4, TMEM109, DCAF7, DLG2, ITGA11, GEMIN5, KCNK2, HNRNPC, UPF3A, RUVBL1,
RAI1, EIF4G1, RAB10, PLEKHG6, MPHOSPH10, MGST2, SCGN, CDK5RAP1, CPED1, KYNU, FBXL3, KLHL41, TIPARP, KIF15, WLS, RAB8B, RTTN, EFHC1, THRAP3, HPSE2, VGLL3, IGSF8, KPRP, AQP2, TMEM38A,
TJP2, GALC, CCND1, TRUB2, MAN2B2, ZSCAN29, GPR50, TFE3, C1orf21, DGKD, RER1, ZSWIM8, LNPK, EML5, FXYD5, TMEM139, OR13J1, HIPK2, CTBS, PKD1L2, SEC11A, SHE
